# TSHZ3 (teashirt zinc finger homeobox 3)

Organism: Homo sapiens
Source: ChEA3, Enrichr query co-occurrence library
Content: the 300 genes that most often appear with the factor in gene lists submitted for enrichment analysis

Co-occurring genes (297):
PXDN, COL5A1, LPAR1, CDH11, DDR2, DLEC1, DPYSL2, FBN1, VCAN, MEF2C, FLRT2, BHLHE40, EGR1, COL1A1, SERPINB8, NCOA3, NRP1, CXCL12, TCF7L2, GAS7, PDGFRA, MAFB, BASP1, TNS1, EBF1,
MAF, MN1, FN1, LRIG1, COL1A2, COL6A1, IGFBP5, AKAP12, FGFR1, NELL2, ZEB2, CYP1B1, MEIS2, COL4A1, TGFBI, RUNX1T1, COL12A1, SLIT2, THBS1, KIF26B, CCN2, PMEPA1, ETS1, NFIA, PCDH7,
IGFBP3, SULF1, TIMP3, COL6A3, SMIM29, MMP2, NR2F2, JUN, DUSP6, DCLK1, ZFHX3, FAT4, HHAT, COL5A2, NR2F1, CHD6, KCNMA1, SULF2, COL6A2, MEIS1, NTM, FSTL1, ADAMTS2, NUAK1, THBS2,
KLF4, SLIT1, PDGFRB, COL3A1, NFIB, GASK1B, FOS, DPYSL3, COL4A2, ID2, PDGFC, SPARC, SOX9, VIM, PXMP2, MLF2, BCL11B, TIMP2, BNC2, CDH13, MAP1B, SPOCK1, AFF3, NR4A2, ANTXR1,
FOXP1, GJA1, CHST15, IGFBP4, SATB2, CAMK2N1, ZFPM2, SATB1, TNC, HTRA1, MYLK, ARL4C, DCN, OSER1, ARID5B, DACT1, PRICKLE1, SGK1, PTP4A3, CCND2, INHBA, ANK1, ROBO1, TGFB2, DUSP12,
EFNA5, NCAM1, EFNB2, PIK3R1, HOOK2, ADAM12, CRISPLD2, AURKB, NID1, ADAM19, TOX, CALD1, ID3, CDH2, PKN1, THY1, CELSR1, LHFPL6, DKK3, PRRX1, MYL9, TINAGL1, WNT5A, AUTS2, RBMS3,
TSHZ2, MRTFA, CCDC80, ABCA1, RAB31, BCL11A, EPHA4, PDZRN3, PALLD, ENC1, FBN2, JAG1, PRICKLE2, CDC42EP3, OLFM1, MICAL2, CADM1, SETBP1, PLPPR3, ZFHX4, SIPA1L2, CACNA1A, FAT1, NFIX, SDC2,
TRPS1, LDB2, TGFBR2, CCN1, KCTD12, PLXDC2, FOSL2, GAS1, GPC6, ATP2B4, PCDHB16, SOX11, ATXN1, TGFBR3, COLEC12, PLXNA2, RORA, MRC2, LOXL2, EMP1, RUNX1, LTBP1, TENM4, EBF3, SYNE1,
PCDH18, DYSF, LOXL1, EGR2, PCDH9, FHL2, LTBP3, SERPINF1, CAV1, PLXND1, AHNAK, PID1, BCAT1, DAB2, NAV2, ADGRA2, TRIB2, ITPR1, THBD, F2R, SDK1, ITM2C, ETV5, ADAMTS1, EPAS1,
PLPP3, TRAF3, MARCKS, OLFML2B, SMAD7, AEBP1, CDKN1A, ZBTB16, GLI3, IRS1, PRSS23, CACNA1C, TPM1, LGALS1, HOOK1, COL18A1, COL16A1, DUSP4, SLC8A1, ACTA2, POSTN, NDRG1, BCL6, NIBAN1, GUCY1A1,
RGMA, HEG1, CACNA2D1, NAV1, ACTN1, KLF6, DUSP5, PTPRD, TNS3, RGS2, RGS4, HIVEP2, GFPT2, TGFB1I1, EGFR, DOCK4, EPHA3, AXL, ADAMTS5, NRG1, CYRIA, EDIL3, SERPINE2, C1D, ZEB1,
RAI14, PTPRM, IGFBP7, CRIM1, BMPER, SEMA3A, GRB10, PRNP, SMAD3, PBX1, PTGS2, ADGRL2, ARHGAP24, FBLN2, PRDM1, EFEMP1, LHFPL2, CLMP, RND3, SOX5, NAV3, HMCN1
